microRNA set: regulation of actin filament length (GO:0030832)
Species: Homo sapiens
Database: miEAA, GO Annotations indirect mature

microRNAs (43):
- hsa-miR-181c-5p
- hsa-miR-6894-3p
- hsa-miR-589-3p
- hsa-miR-606
- hsa-miR-4763-5p
- hsa-miR-148b-3p
- hsa-miR-3529-5p
- hsa-miR-215-5p
- hsa-miR-1-3p
- hsa-miR-3127-5p
- hsa-miR-181b-5p
- hsa-miR-892c-5p
- hsa-miR-335-5p
- hsa-miR-1271-3p
- hsa-miR-552-5p
- hsa-miR-4276
- hsa-miR-379-5p
- hsa-miR-8082
- hsa-miR-519e-3p
- hsa-miR-6893-3p
- hsa-miR-33b-3p
- hsa-miR-148a-3p
- hsa-miR-543
- hsa-miR-6832-5p
- hsa-miR-4262
- hsa-miR-4451
- hsa-miR-192-5p
- hsa-miR-138-5p
- hsa-miR-133a-5p
- hsa-miR-3918
- hsa-miR-550a-5p
- hsa-miR-152-3p
- hsa-miR-181d-5p
- hsa-miR-129-5p
- hsa-miR-6131
- hsa-miR-181a-5p
- hsa-miR-4534
- hsa-miR-370-3p
- hsa-miR-409-3p
- hsa-miR-4650-3p
- hsa-miR-515-3p
- hsa-miR-3692-5p
- hsa-miR-550a-3-5p
